Organism: Xenopus laevis
Source: Gene Ontology annotations
Aspect: biological process
Evidence codes: IEA electronic annotation; ISS sequence or structural similarity

Genes annotated directly (4):
- sae1.L (SUMO1 activating enzyme subunit 1 L homeolog): acts upstream of or within, ISS; IEA
- sumo1.L (small ubiquitin like modifier 1 L homeolog): acts upstream of or within, ISS
- sumo1.S (small ubiquitin like modifier 1 S homeolog): acts upstream of or within, ISS
- uba2.L (ubiquitin like modifier activating enzyme 2 L homeolog): acts upstream of or within, IEA; ISS

Genes annotated directly: acts upstream of or within, IEA (10):
- pias4.L (protein inhibitor of activated STAT 4 L homeolog)
- nsmce2.L (NSE2 (MMS21) homolog, SMC5-SMC6 complex SUMO ligasee L homeolog)
- pias2.L (protein inhibitor of activated STAT 2 L homeolog)
- ube2i.L (ubiquitin conjugating enzyme E2 I L homeolog)
- pias1.L (protein inhibitor of activated STAT 1 L homeolog)
- uba2.S (ubiquitin like modifier activating enzyme 2 S homeolog)
- pias2.S (protein inhibitor of activated STAT 2 S homeolog)
- pias1.S (protein inhibitor of activated STAT 1 S homeolog)
- pias4.S (protein inhibitor of activated STAT 4 S homeolog)
- pias3.L (protein inhibitor of activated STAT 3 L homeolog)

GO term: protein sumoylation
The process in which a SUMO protein (small ubiquitin-related modifier) is conjugated to a target protein via an isopeptide bond between the carboxy-terminus of SUMO with an epsilon-amino group of a lysine residue of the target protein.
Identifier: GO:0016925
Synonyms: protein sumolation; small ubiquitin-related protein 1 conjugation; SUMO-protein conjugation; sumoylation
Parent terms: is a peptidyl-lysine modification; is a protein modification by small protein conjugation
